# Cutis Marmorata

Organism: Homo sapiens
Source: Harmonizome dataset DisGeNET Gene-Disease Associations
Set type: disease
Association: gene-disease associations curated from genetic association studies
Measurement: genetic association by data aggregation from genome-wide association and other genetic association studies

A reticular discoloration of the skin with cyanotic (reddish-blue appearing) areas surrounding pale central areas due to dilation of capillary blood vessels and stagnation of blood within the vessels. Cutis marmorata, also called livedo reticularis, generally occurs on the legs, arms and trunk and is often more severe in cold weather. (Human Phenotype Ontology, HP_0000965)

Genes (77):
- ABL1 (ABL proto-oncogene 1, non-receptor tyrosine kinase)
- ACTA2 (actin alpha 2, smooth muscle)
- ADA2 (adenosine deaminase 2)
- ADAR (adenosine deaminase RNA specific)
- AGXT (alanine--glyoxylate aminotransferase)
- AKT3 (AKT serine/threonine kinase 3)
- ARHGAP31 (Rho GTPase activating protein 31)
- ARID1A (AT-rich interaction domain 1A)
- ARID1B (AT-rich interaction domain 1B)
- ARID2 (AT-rich interaction domain 2)
- ARL6IP6 (ARF like GTPase 6 interacting protein 6)
- CBS (cystathionine beta-synthase)
- DDX11 (DEAD/H-box helicase 11)
- DHCR7 (7-dehydrocholesterol reductase)
- DLL4 (delta like canonical Notch ligand 4)
- DOCK6 (dedicator of cytokinesis 6)
- DPF2 (double PHD fingers 2)
- ELN (elastin)
- EOGT (EGF domain specific O-linked N-acetylglucosamine transferase)
- EXOC6B (exocyst complex component 6B)
- FBN1 (fibrillin 1)
- FLG (filaggrin)
- FOXE3 (forkhead box E3)
- FTO (FTO alpha-ketoglutarate dependent dioxygenase)
- GUCY1A1 (guanylate cyclase 1 soluble subunit alpha 1)
- HDAC8 (histone deacetylase 8)
- HLA-DPB1 (major histocompatibility complex, class II, DP beta 1)
- IFIH1 (interferon induced with helicase C domain 1)
- KMT2A (lysine methyltransferase 2A)
- LARP7 (La ribonucleoprotein 7, transcriptional regulator)
- LIG4 (DNA ligase 4)
- LOX (lysyl oxidase)
- MAT2A (methionine adenosyltransferase 2A)
- MFAP5 (microfibril associated protein 5)
- MORC2 (MORC family CW-type zinc finger 2)
- MYD88 (MYD88 innate immune signal transduction adaptor)
- MYH11 (myosin heavy chain 11)
- MYLK (myosin light chain kinase)
- NFIA (nuclear factor I A)
- NFIX (nuclear factor I X)
- NIPBL (NIPBL cohesin loading factor)
- NOTCH1 (notch receptor 1)
- NSUN2 (NOP2/Sun RNA methyltransferase 2)
- PDSS1 (decaprenyl diphosphate synthase subunit 1)
- PIK3CA (phosphatidylinositol-4,5-bisphosphate 3-kinase catalytic subunit alpha)
- PLG (plasminogen)
- PRKG1 (protein kinase cGMP-dependent 1)
- PTDSS1 (phosphatidylserine synthase 1)
- PTEN (phosphatase and tensin homolog)
- PTPN11 (protein tyrosine phosphatase non-receptor type 11)
- RAD21 (RAD21 cohesin complex component)
- RBPJ (recombination signal binding protein for immunoglobulin kappa J region)
- RNASEH2A (ribonuclease H2 subunit A)
- RNASEH2B (ribonuclease H2 subunit B)
- RNASEH2C (ribonuclease H2 subunit C)
- RNF113A (ring finger protein 113A)
- RPS6KA3 (ribosomal protein S6 kinase A3)
- SAMHD1 (SAM and HD domain containing deoxynucleoside triphosphate triphosphohydrolase 1)
- SETD5 (SET domain containing 5)
- SMAD3 (SMAD family member 3)
- SMARCA4 (SWI/SNF related BAF chromatin remodeling complex subunit ATPase 4)
- SMARCB1 (SWI/SNF related BAF chromatin remodeling complex subunit B1)
- SMARCC2 (SWI/SNF related BAF chromatin remodeling complex subunit C2)
- SMARCE1 (SWI/SNF related BAF chromatin remodeling complex subunit E1)
- SMC1A (structural maintenance of chromosomes 1A)
- SMC3 (structural maintenance of chromosomes 3)
- SOX11 (SRY-box transcription factor 11)
- SOX18 (SRY-box transcription factor 18)
- SOX4 (SRY-box transcription factor 4)
- STING1 (stimulator of interferon response cGAMP interactor 1)
- TBCK (TBC1 domain containing kinase)
- TGFB2 (transforming growth factor beta 2)
- TGFB3 (transforming growth factor beta 3)
- TGFBR1 (transforming growth factor beta receptor 1)
- TGFBR2 (transforming growth factor beta receptor 2)
- TREX1 (three prime repair exonuclease 1)
- UBA5 (ubiquitin like modifier activating enzyme 5)

Link: https://www.disgenet.org/browser/0/1/0/C0263401
